Set: TG(16:1(9Z)/22:4(7Z,10Z,13Z,16Z)/22:2(13Z,16Z))
Species: Homo sapiens
Database: Harmonizome dataset HMDB Metabolites of Enzymes
Link: http://www.hmdb.ca/metabolites/HMDB48887
Set type: metabolite
Association: protein-metabolite associations by manual literature curation
Measurement: association by literature curation

Genes (34):
MTTP, APOC3, MOGAT1, LIPC, APOA1, MOGAT2, APOE, CPT2, SLC27A1, DGAT1, LIPG, PNPLA3, CPT1A, DGAT2, PNPLA4, APOA5, CEL, MOGAT3, CPT1B, APOA4, LIPF, CES1, LPL, CD36, PLB1,
MGLL, PNLIPRP1, CETP, PNLIPRP2, LIPE, P4HB, APOB, PNLIP, LIPA
